Organism: Rattus norvegicus
Source: Rat Genome Database disease ontology annotations
Evidence codes: ISO sequence orthology

Genes annotated directly (1):
- Edc3 (enhancer of mRNA decapping 3): ISO from OMIM; ISO from ClinVar PMID:25741868

Disease: autosomal recessive intellectual developmental disorder 50
An autosomal recessive intellectual developmental disorder that has material basis in homozygous mutation in the EDC3 gene on chromosome 15q24.
Identifier: DOID:0081213
Synonyms: EDC3-RELATED CONDITION; INTELLECTUAL DISABILITY, AUTOSOMAL RECESSIVE 50; Mental Retardation, Autosomal Recessive 50; MRT50
Parent terms: is a autosomal recessive intellectual developmental disorder
